Organism: Homo sapiens
Source: LncTarD

Positively regulated targets (2):
- SOCS5 (suppressor of cytokine signaling 5): Osteosarcoma, ceRNA(miR-18a-5p), apoptosis process(-);epithelial to mesenchymal transition(+);PI3K/AKT signaling pathway(+); PMID 31473323
- PTEN (phosphatase and tensin homolog): Hepatocellular carcinoma, cell proliferation(-); Endometrial carcinoma, ceRNA(miR-106a-5p), cell proliferation(-);cell cycle(-); Gastric cancer, ceRNA(miR-106a-5p), cell proliferation(-); Gastrointestinal cancer, ceRNA(miR-106a-5p), PI3K/AKT signaling pathway(-);cell proliferation(-); Osteosarcoma, ceRNA(miR-18a-5p), cell proliferation(-);cell migration;(-);cell invasion(-);cell growth(-); PMID 30431133, 27381864, 26306906, 32185664, 30481787

Negatively regulated targets (3):
- p-AKT: Hepatocellular carcinoma, PI3K/AKT signaling pathway(-);cell proliferation(+);cell invasion(+);cell migration(+); PMID 30382631
- miR-106a-5p: Hepatocellular carcinoma, sponge, prognosis(+); Colon cancer, cell migration(-);cell invasion(-);cell proliferation(-);tumor-suppressive function(+);prognosis(+); PMID 28759956, 26224446
- p-PI3K: Hepatocellular carcinoma, PI3K/AKT signaling pathway(-);cell proliferation(+);cell invasion(+);cell migration(+); PMID 30382631

Targets reported both ways (2):
- AKT1 (AKT serine/threonine kinase 1): Osteosarcoma, epithelial to mesenchymal transition(-);apoptosis process(+); Lung cancer, cell proliferation(+);cell migration(+);colony formation(+);cell metastasis(+);PI3K/AKT signaling pathway(+); PMID 31000382, 31115514
- PIK3CA (phosphatidylinositol-4,5-bisphosphate 3-kinase catalytic subunit alpha): Osteosarcoma, epithelial to mesenchymal transition(-);apoptosis process(+); Lung cancer, cell proliferation(+);cell migration(+);colony formation(+);cell metastasis(+);PI3K/AKT signaling pathway(+); PMID 31000382, 31115514

Regulator (lncRNA or gene): FER1L4 (fer-1 like family member 4 (pseudogene))
